# PE(20:3(5Z,8Z,11Z)/20:5(5Z,8Z,11Z,14Z,17Z))

Organism: Homo sapiens
Source: Harmonizome dataset HMDB Metabolites of Enzymes
Set type: metabolite
Association: protein-metabolite associations by manual literature curation
Measurement: association by literature curation

Genes (42):
- ABHD4 (abhydrolase domain containing 4, N-acyl phospholipase B)
- ATP10A (ATPase phospholipid transporting 10A (putative))
- ATP10B (ATPase phospholipid transporting 10B (putative))
- ATP10D (ATPase phospholipid transporting 10D (putative))
- ATP11A (ATPase phospholipid transporting 11A)
- ATP11B (ATPase phospholipid transporting 11B (putative))
- ATP11C (ATPase phospholipid transporting 11C (ATP11C blood group))
- ATP8A1 (ATPase phospholipid transporting 8A1)
- ATP8A2 (ATPase phospholipid transporting 8A2)
- ATP8B1 (ATPase phospholipid transporting 8B1)
- ATP8B2 (ATPase phospholipid transporting 8B2)
- ATP8B3 (ATPase phospholipid transporting 8B3)
- ATP8B4 (ATPase phospholipid transporting 8B4 (putative))
- ATP9A (ATPase phospholipid transporting 9A)
- CEPT1 (choline/ethanolamine phosphotransferase 1)
- NAPEPLD (N-acyl phosphatidylethanolamine phospholipase D)
- PEBP1 (phosphatidylethanolamine binding protein 1)
- PEBP4 (phosphatidylethanolamine binding protein 4)
- PEMT (phosphatidylethanolamine N-methyltransferase)
- PISD (phosphatidylserine decarboxylase)
- PLA2G10 (phospholipase A2 group X)
- PLA2G12B (phospholipase A2 group XIIB)
- PLA2G1B (phospholipase A2 group IB)
- PLA2G2D (phospholipase A2 group IID)
- PLA2G2E (phospholipase A2 group IIE)
- PLA2G2F (phospholipase A2 group IIF)
- PLA2G3 (phospholipase A2 group III)
- PLA2G4A (phospholipase A2 group IVA)
- PLA2G4B (phospholipase A2 group IVB)
- PLA2G5 (phospholipase A2 group V)
- PLA2G6 (phospholipase A2 group VI)
- PLD1 (phospholipase D1)
- PLD2 (phospholipase D2)
- PLD3 (phospholipase D family member 3)
- PLD4 (phospholipase D family member 4)
- PLSCR1 (phospholipid scramblase 1)
- PLSCR2 (phospholipid scramblase 2)
- PLSCR3 (phospholipid scramblase 3)
- PLSCR4 (phospholipid scramblase 4)
- PLSCR5 (phospholipid scramblase family member 5)
- PLTP (phospholipid transfer protein)
- SELENOI (selenoprotein I)

Link: http://www.hmdb.ca/metabolites/HMDB09335
